microRNA set: atrial cardiac muscle cell to AV node cell communication by electrical coupling (GO:0086044)
Species: Homo sapiens
Database: miEAA, GO Annotations indirect mature

microRNAs (13):
hsa-miR-1262, hsa-miR-26b-5p, hsa-miR-3652, hsa-miR-4430, hsa-miR-4505, hsa-miR-4701-3p, hsa-miR-5589-5p, hsa-miR-5787, hsa-miR-6736-5p, hsa-miR-6760-5p, hsa-miR-6776-5p, hsa-miR-6842-3p, hsa-miR-889-5p
